Fragmented sleep
Homo sapiens, Enrichr library DisGeNET

Set type: genes associated with a disease
Resource: https://www.disgenet.org

Genes (16):
- BAZ1B (bromodomain adjacent to zinc finger domain 1B)
- CLIP2 (CAP-Gly domain containing linker protein 2)
- CPOX (coproporphyrinogen oxidase)
- DCTN1 (dynactin subunit 1)
- ELN (elastin)
- GTF2I (general transcription factor IIi)
- GTF2IRD1 (GTF2I repeat domain containing 1)
- HCRT (hypocretin neuropeptide precursor)
- HLA-DQB1 (major histocompatibility complex, class II, DQ beta 1)
- HLA-DRB1 (major histocompatibility complex, class II, DR beta 1)
- HMBS (hydroxymethylbilane synthase)
- LIMK1 (LIM domain kinase 1)
- PRNP (prion protein (Kanno blood group))
- RFC2 (replication factor C subunit 2)
- TBL2 (transducin beta like 2)
- ZNF365 (zinc finger protein 365)
